Organism: Drosophila melanogaster
Source: Alliance of Genome Resources disease annotations
Evidence codes: IEA electronic annotation

Associated genes (10):
- AstA-R1 (Allatostatin A receptor 1): implicated via orthology, IEA based on GALR1 (Hsa)
- AstA-R2 (Allatostatin A receptor 2): implicated via orthology, IEA based on GALR1 (Hsa)
- AstC-R2 (Allatostatin C receptor 2): marker via orthology, IEA based on OPRK1 (Hsa) | implicated via orthology, IEA based on OPRD1 (Hsa), OPRM1 (Hsa); IEA based on OPRK1 (Hsa)
- CG15537 (uncharacterized protein): implicated via orthology, IEA based on CRHBP (Hsa)
- CrebB (Cyclic-AMP response element binding protein B): marker via orthology, IEA based on Creb1 (Rno)
- Eaat2 (Excitatory amino acid transporter 2): implicated via orthology, IEA based on Slc1a2 (Rno)
- Fas2 (Fasciclin 2): implicated via orthology, IEA based on Ncam1 (Rno)
- gb (genderblind): marker via orthology, IEA based on Slc7a11 (Rno)
- Nmdar1 (NMDA receptor 1): marker via orthology, IEA based on GRIN1 (Hsa)
- Nmdar2 (NMDA receptor 2): marker via orthology, IEA based on GRIN2A (Hsa), GRIN2B (Hsa)

Disease: opioid abuse
A substance abuse that involves the recurring use of opioid drugs despite negative consequences.
Identifier: DOID:11206
Synonyms: opioid use disorder; OUD
Parent terms: is a substance abuse
